microRNA set: cranial ganglion development
Species: Homo sapiens
Database: miEAA, miRPathDB GO Biological process mature

microRNAs (4):
hsa-miR-885-5p, hsa-miR-101-3p, hsa-miR-7849-3p, hsa-miR-605-5p
